Organism: Rattus norvegicus
Source: Alliance of Genome Resources disease annotations
Evidence codes: IEA electronic annotation

Associated genes (1):
- Tnnt3 (troponin T3, fast skeletal type): implicated via orthology, IEA based on TNNT3 (Hsa)

Disease: distal arthrogryposis type 2B2
A distal arthrogryposis type 2B that has material basis in heterozygous mutation in the TNNT3 gene on chromosome 11p15.5.
Identifier: DOID:0111601
Synonyms: DA2B2; TNNT3-RELATED CONDITION
Parent terms: is a autosomal dominant disease; is a distal arthrogryposis type 2B
